polynucleotide 5'-hydroxyl-kinase activity
Schizosaccharomyces pombe, Gene Ontology annotations

Catalysis of the reaction: NTP + 5'-dephosphopolynucleotide = NDP + 5'-phosphopolynucleotide. The polynucleotide may be DNA or RNA.

Identifier: GO:0051731
Synonyms: 5'-dephosphopolynucleotide kinase activity; 5'-hydroxyl polynucleotide kinase activity; polynucleotide 5'-hydroxy-kinase activity; polynucleotide 5'-hydroxyl kinase (phosphorylating) activity
Parent terms: is a phosphotransferase activity, alcohol group as acceptor; is a nucleobase-containing compound kinase activity
Child terms with annotated genes: ATP-dependent polynucleotide 5'-hydroxyl-kinase activity (3); GTP-dependent polynucleotide 5'-hydroxyl-kinase activity (1)
Aspect: molecular function
Evidence codes: IBA biological aspect of ancestor; IEA electronic annotation; ISS sequence or structural similarity

Genes annotated directly (2):
- grc3 (polynucleotide kinase Grc3): enables, IEA; ISS; IBA
- SPOM_SPAC22H10.05C (cleavage and polyadenylation specificity factor complex subunit): enables, IEA; IBA

Further genes annotated to more specific terms (3):
SPOM_SPAC11H11.03C pnk1 trl1
